# protein/peptide accumulation: decreased (2-hydroxypropanoic acid)

Organism: Saccharomyces cerevisiae S288C
Source: Saccharomyces Genome Database phenotype annotations

Genes whose perturbation gives this phenotype (2):
- TIM22 (translocation channel protein TIM22): conditional, classical genetics, permissive temperature (25°C) PMID:10469659
- TIM9 (protein transporter TIM9): conditional, classical genetics PMID:12656987

Parent terms: is a protein/peptide accumulation: decreased
